Organism: Gallus gallus
Source: Gene Ontology annotations
Aspect: biological process
Evidence codes: IEA electronic annotation

Genes annotated directly (1):
- TEK (TEK receptor tyrosine kinase): involved in, IEA

Further genes annotated to more specific terms (23):
ECSCR, F3, FASLG, FGB, FGG, GAS6, GATA2, GATA3, IL10, ITGA4, KDR, KRIT1, NFE2L2, NGFR, PAK4, PDCD4, PLCG1, PRKCI, RGCC, SCG2, THBS1, TNFAIP3, TNIP2

GO term: regulation of endothelial cell apoptotic process
Any process that modulates the frequency, rate or extent of endothelial cell apoptotic process.
Identifier: GO:2000351
Synonyms: regulation of apoptosis of endothelial cells; regulation of endothelial cell programmed cell death by apoptosis; regulation of killing of endothelial cells; regulation of programmed cell death of endothelial cells by apoptosis; regulation of programmed cell death, endothelial cells
Parent terms: is a regulation of apoptotic process
Regulates: regulates endothelial cell apoptotic process
Child terms with annotated genes: negative regulation of endothelial cell apoptotic process (13); positive regulation of endothelial cell apoptotic process (10)
